GO term: regulation of type I interferon-mediated signaling pathway
Species: Bos taurus
Database: Gene Ontology annotations
Description: Any process that modulates the rate, frequency or extent of a type I interferon-mediated signaling pathway.
Identifier: GO:0060338
Synonyms: regulation of type I interferon-mediated signalling pathway
Parent terms: is a regulation of cytokine-mediated signaling pathway; is a regulation of innate immune response
Regulates: regulates type I interferon-mediated signaling pathway
Child terms with annotated genes: negative regulation of type I interferon-mediated signaling pathway (12); positive regulation of type I interferon-mediated signaling pathway (13)
Aspect: biological process
Evidence codes: IBA biological aspect of ancestor

Genes annotated directly (1):
- CDC37 (cell division cycle 37, HSP90 cochaperone): involved in, IBA

Further genes annotated to more specific terms (23):
- CACTIN (cactin, spliceosome C complex subunit)
- CNOT7 (CCR4-NOT transcription complex subunit 7)
- DCST1 (DC-STAMP domain containing 1)
- FADD (Fas associated via death domain)
- IKBKE (inhibitor of nuclear factor kappa B kinase subunit epsilon)
- ISG15 (ISG15 ubiquitin like modifier)
- METTL3 (methyltransferase 3, N6-adenosine-methyltransferase complex catalytic subunit)
- MMP12 (matrix metallopeptidase 12)
- MUL1 (mitochondrial E3 ubiquitin protein ligase 1)
- NLRC5 (NLR family CARD domain containing 5)
- PTPN2 (protein tyrosine phosphatase non-receptor type 2)
- RBM47 (RNA binding motif protein 47)
- RNF220 (ring finger protein 220)
- SAMHD1 (SAM and HD domain containing deoxynucleoside triphosphate triphosphohydrolase 1)
- STAT2 (signal transducer and activator of transcription 2)
- STING1 (stimulator of interferon response cGAMP interactor 1)
- TBK1 (TANK binding kinase 1)
- TRIM41 (tripartite motif containing 41)
- TRIM56 (tripartite motif containing 56)
- TRIM6 (tripartite motif containing 6)
- WNT5A (Wnt family member 5A)
- YTHDF2 (YTH N6-methyladenosine RNA binding protein F2)
- ZBP1 (Z-DNA binding protein 1)
